Structure: whole organism (part 10 of 26)
Species: Danio rerio
Database: Alliance of Genome Resources curated wild-type expression
Description: Anatomical structure that is an individual member of Danio rerio.
Identifier: ZFA:0001094
Synonyms: multi-cellular organism
Parent terms: is a anatomical structure
Child terms with annotated genes: male organism (1486); female organism (1711); compound organ (8916); embryonic structure (3546); organism subdivision (6641); anatomical system (9646); portion of organism substance (351); cell (3033)
Aspect: zebrafish anatomy
Further genes annotated only to more specific terms: 4514

Genes expressed here, continued:
- g0s2: (Larval:Day 5, RT-PCR) PMID:31916304
- hgfa (hepatocyte growth factor a): (Gastrula:Shield, RNA in situ) PMID:19035351; (Larval:Protruding-mouth, RT-PCR) PMID:20961855
- alad: (Gastrula:75%-epiboly, mass spec) PMID:16412219
- cbln7 (cerebellin 7): (Gastrula:75%-epiboly, RT-PCR) PMID:21683091; (Blastula:128-cell, RT-PCR) PMID:21683091; 31 more
- plod3: (Blastula:30%-epiboly, RNA in situ) PMID:16731508; (Cleavage:64-cell, RNA in situ) PMID:16731508; 2 more
- si:dkey-159n16.2: (Larval:Days 7-13, RT-PCR) PMID:29692779
- tmem62: (Segmentation:5-9 somites, RNA in situ); (Gastrula:75%-epiboly, RNA in situ); 32 more
- rab20: (Pharyngula:High-pec, RNA in situ); (Hatching:Long-pec, RNA in situ)
- cygb1 (cytoglobin 1): (Cleavage:4-cell, RT-PCR) PMID:21614507; (Larval:Day 6, RT-PCR) PMID:21614507; 49 more
- gjc4a.1: (Blastula:Sphere, RNA in situ); (Pharyngula:Prim-25, RNA in situ); 32 more
- casp6a: (Gastrula:Bud, RNA in situ); (Cleavage:64-cell, RNA in situ); 54 more
- syne1a: (Gastrula:Bud, RT-PCR) PMID:34222245
- vars1: (Pharyngula:Prim-5, RNA in situ) PMID:30755616; (Larval:Protruding-mouth, RT-PCR) PMID:30755616; 2 more
- cyp2v1: (Larval:Protruding-mouth, RT-PCR) PMID:20415643; (Hatching:Long-pec, RT-PCR) PMID:20415643; 2 more
- ptgfrna: (Cleavage:64-cell, RNA in situ) PMID:28024160; (Gastrula:Shield, RNA in situ) PMID:28024160
- mettl21a: (Blastula:512-cell, RNA in situ); (Zygote:1-cell, RNA in situ); 32 more
- rpp30: (Pharyngula:Prim-25, RNA in situ); (Segmentation:5-9 somites, RNA in situ); 32 more
- pcdh1g2 (protocadherin 1 gamma 2): (Blastula:Sphere, RT-PCR) PMID:22951640; (Segmentation:14-19 somites, RT-PCR) PMID:22951640; 1 more
- mhc1zba: (Adult, RT-PCR) PMID:24287892; (Larval:Days 7-13, RT-PCR) PMID:28758957; 2 more
- gstt1a: (Larval:Day 6, mass spec) PMID:29361160; (Gastrula:Shield, RNA in situ) PMID:24586676; 12 more
- atp7b: (Larval:Day 5, RT-PCR) PMID:32446740
- tmprss6: (Hatching:Long-pec, RT-PCR) PMID:18976966
- oxr1b: (Pharyngula:Prim-5, RNA in situ) PMID:23567754; (Cleavage:64-cell, RT-PCR) PMID:34111665; 17 more
- cd180: (Pharyngula:Prim-5, RT-PCR) PMID:25681741; (Pharyngula:Prim-25, RT-PCR) PMID:25681741; 18 more
- lrp2b: (Larval:Day 5, RNA-seq) PMID:40649845; (Larval:Protruding-mouth, RT-PCR) PMID:37239365
- thrab (thyroid hormone receptor alpha b): (Segmentation:26+ somites, western) PMID:26802880; (Hatching:Pec-fin, western) PMID:26802880; 107 more
- itln2 (intelectin 2): (Pharyngula:High-pec, RT-PCR) PMID:19100836; (Segmentation:20-25 somites, RT-PCR) PMID:19100836; 15 more
- gpib: (Hatching:Long-pec, RT-PCR) PMID:19166981; (Segmentation:14-19 somites, RT-PCR) PMID:19166981; 29 more
- nudt22: (Blastula:Dome, RNA in situ); (Segmentation:10-13 somites, RNA in situ); 32 more
- sp7: (Pharyngula:Prim-5, RT-PCR) PMID:36994096; (Larval:Days 14-20, RT-PCR) PMID:29635908; 23 more
- trappc2l: (Cleavage:2-cell, RNA in situ); (Zygote:1-cell, RNA in situ); 32 more
- dre-mir-731: (Cleavage:32-cell, RT-PCR) PMID:26265472; (Cleavage:64-cell, RT-PCR) PMID:26265472; 38 more
- fignl1: (Blastula:Sphere, RNA in situ) PMID:29535193; (Segmentation:5-9 somites, RNA in situ) PMID:33069857; 4 more
- eci2: (Cleavage:8-cell, RNA in situ); (Pharyngula:High-pec, RNA in situ); 32 more
- lypc: (Hatching:Pec-fin, RT-PCR) PMID:26278158; (Pharyngula:Prim-5, RT-PCR) PMID:26278158; 7 more
- efcab7: (Adult, RT-PCR) PMID:21575170
- ythdc1: (Gastrula:75%-epiboly, RNA in situ); (Cleavage:4-cell, RNA in situ); 32 more
- im:7159271: (Gastrula:Bud, RNA in situ); (Gastrula:90%-epiboly, RNA in situ); 32 more
- trpc1: (Pharyngula:Prim-5, RNA in situ) PMID:18378501; (Segmentation:5-9 somites, RNA in situ) PMID:18378501; 2 more
- eif4ebp3l (eukaryotic translation initiation factor 4E binding protein 3, like): (Hatching:Long-pec, RT-PCR) PMID:24143132
- myo6b: (Blastula:256-cell, RT-PCR) PMID:22137762; (Larval:Day 5, RT-PCR) PMID:33979209; 2 more
- mxtx1: (Gastrula:Shield, RT-PCR) PMID:17008449
- spega: (Larval:Days 7-13, RT-PCR) PMID:35293586
- col22a1: (Segmentation:26+ somites, RT-PCR) PMID:24131632; (Hatching:Long-pec, western) PMID:24131632; 8 more
- top2b: (Pharyngula:Prim-5, RT-PCR) PMID:31198993; (Pharyngula:Prim-5, RT-PCR) PMID:22111588; 3 more
- plp1b (proteolipid protein 1b): (Gastrula:90%-epiboly, RT-PCR) PMID:30930855; (Larval:Day 5, RT-PCR) PMID:33986646; 2 more
- cnr2: (Hatching:Long-pec, RT-PCR) PMID:35168237; (Segmentation:14-19 somites, RNA in situ) PMID:25931248; 5 more
- tncb: (Adult, western) PMID:21443931
- kctd13: (Blastula:High, RT-PCR) PMID:22566537; (Gastrula:Bud, RT-PCR) PMID:22566537; 25 more
- ghrb: (Larval:Day 5, RT-PCR) PMID:20230916; (Juvenile:Days 45-89, RT-PCR) PMID:35372349; 18 more
- sb:cb190: (Hatching:Long-pec, RNA in situ); (Pharyngula:Prim-5, RNA in situ); 11 more
- hbaa2: (Segmentation:20-25 somites, RT-PCR) PMID:28333290; (Pharyngula:Prim-5, RT-PCR) PMID:28333290; 1 more
- fxyd6l: (Adult, RT-PCR) PMID:21423371
- arhgap1: (Segmentation:14-19 somites, RNA in situ)
- hs3st3l: (Gastrula:75%-epiboly, RNA in situ) PMID:23946439; (Segmentation:5-9 somites, RNA in situ) PMID:23946439; 1 more
- slc17a6b: (Larval:Days 7-13, RT-PCR) PMID:32631936; (Hatching:Long-pec, RT-PCR) PMID:36534563
- git1 (GIT ArfGAP 1): (Pharyngula:Prim-15, RNA in situ) PMID:22206757; (Larval:Protruding-mouth, RNA in situ) PMID:22206757; 5 more
- hsd17b10: (Cleavage:4-cell, RNA in situ); (Pharyngula:High-pec, RNA in situ); 32 more
- nucb2a: (Hatching:Pec-fin, RT-PCR) PMID:26727958; (Larval:Day 6, RT-PCR) PMID:26727958; 5 more
- sb:cb916: (Gastrula:Shield, RNA in situ); (Gastrula:Bud, RNA in situ); 4 more
- homer1b: (Pharyngula:High-pec, RT-PCR) PMID:23936160; (Pharyngula:Prim-25, RT-PCR) PMID:23936160; 8 more
- pla2g4f.2: (Cleavage:4-cell, RT-PCR) PMID:34206401; (Zygote:1-cell, RT-PCR) PMID:34206401
- slc39a3 (solute carrier family 39 member 3): (Pharyngula:High-pec, RT-PCR) PMID:21596156; (Hatching:Pec-fin, RT-PCR) PMID:21596156; 36 more
- irf6: (Cleavage:8-cell, RNA in situ) PMID:33234718; (Cleavage:64-cell, RNA in situ) PMID:19013452
- gan: (Larval:Days 7-13, RT-PCR) PMID:31503551; (Gastrula:Bud, RT-PCR) PMID:31503551; 6 more
- zgc:153911: (Blastula:128-cell, RNA in situ); (Cleavage:64-cell, RNA in situ); 32 more
- cxcr4b: (Larval:Day 4, RT-PCR) PMID:36389136; (Gastrula:50%-epiboly, RT-PCR) PMID:29930176
- zdhhc6: (Gastrula:Shield, RT-PCR) PMID:26056731; (Gastrula:Shield, RT-PCR) PMID:27235108; 18 more
- flot1b (flotillin 1b): (Segmentation:5-9 somites, RNA in situ) PMID:15690489; (Cleavage:2-cell, RT-PCR) PMID:15690489; 23 more
- lama2: (Hatching:Pec-fin, RT-PCR) PMID:16522196; (Pharyngula:High-pec, RT-PCR) PMID:16522196; 6 more
- rbpms2a: (Blastula:Sphere, RT-PCR) PMID:29975683; (Cleavage:4-cell, RNA in situ) PMID:29975683; 6 more
- mbnl1: (Pharyngula:Prim-5, expression assay) PMID:25916634; (Larval:Day 4, RT-PCR) PMID:18606240; 9 more
- lrit2 (leucine-rich repeat, immunoglobulin-like and transmembrane domains 2): (Blastula:128-cell, RNA in situ); (Blastula:Oblong, RNA in situ); 32 more
- pde10a: (Larval:Day 4, immunohistochemistry) PMID:33221436
- runx2b: (Pharyngula:Prim-15, RT-PCR) PMID:18246063; (Pharyngula:Prim-15, RT-PCR) PMID:36500990; 69 more
- mettl1: (Gastrula:50%-epiboly, RNA in situ); (Blastula:1k-cell, RNA in situ); 32 more
- setd4: (Gastrula:75%-epiboly, RNA in situ); (Blastula:Oblong, RNA in situ); 32 more
- tmf1: (Larval:Day 5, RT-PCR) PMID:28546340
- wdr3 (WD repeat domain 3): (Gastrula:Shield, RNA in situ); (Segmentation:5-9 somites, RNA in situ); 8 more
- ly6m3: (Gastrula:Shield, RNA in situ) PMID:26113395; (Blastula:Sphere, RT-PCR) PMID:26113395; 63 more
- gnas: (Larval:Days 7-13, RT-PCR) PMID:24068988; (Larval:Protruding-mouth, western) PMID:19805292
- si:ch211-222f23.6: (Segmentation:1-4 somites, RNA in situ); (Blastula:30%-epiboly, RNA in situ); 32 more
- tes: (Gastrula:Bud, RNA in situ); (Blastula:128-cell, RNA in situ); 32 more
- tnnt1: (Larval:Days 7-13, RT-PCR) PMID:31970803
- en1a: (Hatching:Pec-fin, RT-PCR) PMID:26095893; (Pharyngula:Prim-5, RT-PCR) PMID:26095893; 9 more
- rbms3: (Gastrula:90%-epiboly, RT-PCR) PMID:23091072; (Gastrula:Shield, RT-PCR) PMID:23091072; 9 more
- pou4f2: (Pharyngula:Prim-5, RT-PCR) PMID:28594399; (Pharyngula:Prim-25, RT-PCR) PMID:28594399; 6 more
- hoxc4a: (Pharyngula:Prim-5, RT-PCR) PMID:23554940; (Hatching:Long-pec, RT-PCR) PMID:28654864
- irf4a: (Hatching:Long-pec, RT-PCR) PMID:27856326; (Pharyngula:Prim-5, RT-PCR) PMID:27856326; 33 more
- tgfb1a: (Larval:Day 5, RT-PCR) PMID:40128660; (Larval:Day 5, RT-PCR) PMID:28993314; 27 more
- zfand5a (zinc finger, AN1-type domain 5a): (Blastula:Dome, RT-PCR) PMID:17703193; (Blastula:Sphere, RT-PCR) PMID:27235108
- rpl6: (Pharyngula:Prim-5, RNA in situ) PMID:23697888
- cenpe: (Blastula:256-cell, RT-PCR) PMID:32800279; (Blastula:Dome, RT-PCR) PMID:32800279; 25 more
- clocka: (Pharyngula:Prim-5, RNA in situ) PMID:28687631; (Juvenile:Days 30-44, RT-PCR) PMID:20571107; 22 more
- dstyk: (Segmentation:5-9 somites, RNA in situ) PMID:31980602; (Cleavage:2-cell, RNA in situ) PMID:31980602; 3 more
- polr1c: (Segmentation:1-4 somites, RNA in situ) PMID:27448281; (Blastula:30%-epiboly, RNA in situ) PMID:26972049; 43 more
- cox20: (Pharyngula:Prim-5, RNA in situ); (Cleavage:4-cell, RNA in situ); 32 more
- ccpg1 (cell cycle progression 1): (Gastrula:50%-epiboly, RNA in situ); (Cleavage:4-cell, RNA in situ); 32 more
- nedd1: (Cleavage:8-cell, western) PMID:20150915; (Larval:Protruding-mouth, western) PMID:20150915; 13 more
- ftr83: (Blastula:High, RT-PCR) PMID:28461211; (Hatching:Pec-fin, RT-PCR) PMID:28461211; 33 more
- cmasb: (Gastrula:90%-epiboly, RNA in situ) PMID:22351762; (Segmentation:14-19 somites, RNA in situ) PMID:22351762
- tm9sf2: (Blastula:128-cell, RT-PCR) PMID:20820770; (Pharyngula:Prim-15, RT-PCR) PMID:20820770; 32 more
- ccn6: (Pharyngula:Prim-5, western) PMID:17823661; (Gastrula:Shield, RT-PCR) PMID:17823661
- sh3bp5b: (Pharyngula:Prim-5, RT-PCR) PMID:16999953; (Blastula:Dome, RT-PCR) PMID:17703193
- mapta (microtubule-associated protein tau a): (Hatching:Long-pec, RT-PCR) PMID:27878758
- fanca: (Cleavage:8-cell, RT-PCR) PMID:19101574; (Blastula:1k-cell, RT-PCR) PMID:19101574; 41 more
- pappaa (pregnancy-associated plasma protein A, pappalysin 1a): (Gastrula:75%-epiboly, RT-PCR) PMID:23430244; (Segmentation:10-13 somites, RT-PCR) PMID:23430244; 9 more
- ptp4a2a: (Segmentation:10-13 somites, RNA in situ); (Blastula:30%-epiboly, RNA in situ); 34 more
- st8sia7.2 (ST8 alpha-N-acetyl-neuraminide alpha-2,8-sialyltransferase 7.2): (Cleavage:8-cell, RNA in situ) PMID:18642128; (Blastula:1k-cell, RNA in situ) PMID:18642128; 19 more
- gdf3: (Segmentation:20-25 somites, RT-PCR) PMID:35222539; (Zygote:1-cell, RT-PCR) PMID:34214072; 43 more
- snx30: (Segmentation:20-25 somites, RNA in situ); (Blastula:Oblong, RNA in situ); 32 more
- crhr2: (Segmentation:20-25 somites, RT-PCR) PMID:19366623; (Blastula:512-cell, RT-PCR) PMID:19366623; 28 more
- pax10: (Hatching:Long-pec, RT-PCR) PMID:24951566; (Hatching:Long-pec, RT-PCR) PMID:23359656; 17 more
- ppa1b: (Segmentation:10-13 somites, RNA in situ); (Gastrula:Shield, RNA in situ); 32 more
- notch1b: (Pharyngula:Prim-5, RNA in situ) PMID:33230303; (Larval:Day 5, RT-PCR) PMID:27114183; 4 more
- pank2: (Blastula:Sphere, RNA in situ) PMID:26476142; (Larval:Day 5, RT-PCR) PMID:36361705; 3 more
- znf668: (Segmentation:1-4 somites, RNA in situ); (Cleavage:16-cell, RNA in situ); 32 more
- zdhhc18a: (Blastula:256-cell, RT-PCR) PMID:27235108; (Cleavage:16-cell, RT-PCR) PMID:27235108; 18 more
- strip2: (Hatching:Long-pec, RT-PCR) PMID:27122098; (Hatching:Long-pec, western) PMID:27122098
- sb:eu916: (Gastrula:50%-epiboly, RNA in situ); (Cleavage:16-cell, RNA in situ); 32 more
- carm1: (Segmentation:1-4 somites, RNA in situ); (Gastrula:90%-epiboly, RNA in situ); 16 more
- lyplal1: (Cleavage:32-cell, RNA in situ); (Pharyngula:High-pec, RNA in situ); 32 more
- ncam1a: (Segmentation:20-25 somites, RNA in situ); (Segmentation:5-9 somites, RT-PCR) PMID:20674670; 2 more
- igfals (insulin like growth factor binding protein, acid labile subunit): (Hatching:Long-pec, RT-PCR) PMID:32828812; (Larval:Day 4, RT-PCR) PMID:32828812; 9 more
- zer1 (zyg-11 related, cell cycle regulator): (Cleavage:2-cell, RNA in situ); (Blastula:Sphere, RNA in situ); 32 more
- lzic: (Segmentation:20-25 somites, RT-PCR) PMID:15932753; (Blastula:Oblong, RT-PCR) PMID:15932753; 32 more
- grnb: (Pharyngula:High-pec, RT-PCR) PMID:17984093; (Gastrula:Bud, RT-PCR) PMID:16277664; 71 more
- gstp1.2: (Cleavage:8-cell, RT-PCR) PMID:28621814; (Segmentation:20-25 somites, RT-PCR) PMID:28621814; 76 more
- fam53c: (Gastrula:50%-epiboly, RNA in situ); (Blastula:Dome, RNA in situ); 32 more
- kcnma1a: (Larval:Protruding-mouth, RT-PCR) PMID:33629867
- micu2: (Hatching:Long-pec, RNA in situ); (Segmentation:10-13 somites, RNA in situ); 33 more
- ntrk3b: (Larval:Day 6, northern) PMID:7781913; (Segmentation:14-19 somites, northern) PMID:7781913; 1 more
- cmtr2: (Cleavage:16-cell, RNA in situ); (Cleavage:8-cell, RNA in situ); 32 more
- gata2a: (Larval:Day 6, RT-PCR) PMID:30329053; (Gastrula:75%-epiboly, RNA in situ) PMID:16890162; 31 more
- ppp1cab: (Blastula:512-cell, RNA in situ); (Cleavage:4-cell, RNA in situ); 32 more
- recql5: (Zygote:1-cell, RNA in situ) PMID:17483412; (Cleavage:16-cell, RNA in situ) PMID:17483412; 26 more
- calcrl2: (Gastrula:90%-epiboly, RT-PCR) PMID:21542008; (Blastula:High, RT-PCR) PMID:21542008; 23 more
- yars1: (Larval:Day 4, RT-PCR) PMID:34172899; (Larval:Day 5, RT-PCR) PMID:40234890; 2 more
- rab7b: (Pharyngula:Prim-15, RNA in situ); (Pharyngula:Prim-25, RNA in situ)
- dharma: (Blastula:Sphere, RNA in situ) PMID:26475862; (Blastula:Sphere, RNA in situ) PMID:27910850; 19 more
- kcnq5b: (Larval:Day 5, RT-PCR) PMID:21692188; (Larval:Days 7-13, RT-PCR) PMID:21692188; 5 more
- si:dkey-248g17.3: (Hatching:Long-pec, expression assay) PMID:29213239
- nphp3 (nephronophthisis 3): (Segmentation:10-13 somites, RNA in situ) PMID:35946311; (Blastula:Sphere, RNA in situ) PMID:35946311
- rpusd4: (Gastrula:Shield, RNA in situ); (Blastula:Oblong, RNA in situ); 32 more
- gad1a: (Adult, RT-PCR) PMID:33979209; (Larval:Day 4, RT-PCR) PMID:33979209; 4 more
- kcna4: (Juvenile:Days 30-44, RT-PCR) PMID:40649845
- diaph2: (Pharyngula:Prim-5, RNA in situ); (Gastrula:Bud, RT-PCR) PMID:18941507; 63 more
- gdf15: (Larval:Day 6, RT-PCR) PMID:32289326; (Pharyngula:Prim-25, RT-PCR) PMID:32289326; 11 more
- ccdc32: (Segmentation:5-9 somites, RNA in situ) PMID:32307552; (Cleavage:4-cell, RNA in situ) PMID:32307552
- ctrb.1: (Hatching:Long-pec, RT-PCR) PMID:27142762; (Larval:Day 5, RT-PCR) PMID:17416673; 1 more
- tomm20b: (Blastula:Dome, RNA in situ); (Blastula:30%-epiboly, RNA in situ); 32 more
- cpa5: (Larval:Protruding-mouth, RT-PCR) PMID:33725575; (Larval:Day 4, RT-PCR) PMID:37175447; 1 more
- mespab: (Zygote:1-cell, RT-PCR) PMID:22562204; (Blastula:128-cell, RT-PCR) PMID:22562204; 28 more
- slc7a3a: (Larval:Protruding-mouth, RT-PCR) PMID:25130427; (Segmentation:1-4 somites, RNA in situ); 33 more
- gins3: (Segmentation:14-19 somites, RNA in situ)
- ghrl: (Hatching:Long-pec, RT-PCR) PMID:19264876; (Hatching:Long-pec, RT-PCR) PMID:23954636; 22 more
- oma1: (Hatching:Long-pec, immunohistochemistry) PMID:26365306; (Larval:Protruding-mouth, immunohistochemistry) PMID:26365306; 1 more
- cd44b: (Pharyngula:High-pec, RT-PCR) PMID:30885554; (Pharyngula:Prim-15, RT-PCR) PMID:30885554; 14 more
- etv4: (Gastrula:Bud, RT-PCR) PMID:26056731; (Gastrula:Bud, RT-PCR) PMID:26663717; 2 more
- scpp8: (Larval:Day 4, RT-PCR) PMID:32117623
- ramp1: (Pharyngula:Prim-15, RNA in situ); (Gastrula:90%-epiboly, RNA in situ); 32 more
- uqcrc2a: (Segmentation:26+ somites, RNA in situ); (Segmentation:14-19 somites, RNA in situ); 32 more
- sb:eu1071: (Blastula:512-cell, RNA in situ); (Cleavage:4-cell, RNA in situ); 32 more
- tp53i11a: (Larval:Protruding-mouth, RT-PCR) PMID:31492028
- cdh7a: (Pharyngula:Prim-25, RT-PCR) PMID:16774849; (Pharyngula:Prim-15, western) PMID:18665394; 5 more
- gpr161b: (Segmentation:26+ somites, RNA in situ); (Blastula:Dome, RT-PCR) PMID:18755178; 52 more
- nrarpb: (Pharyngula:Prim-15, RT-PCR) PMID:21521739
- thbs1b: (Pharyngula:Prim-5, RNA in situ) PMID:19447890; (Segmentation:5-9 somites, RNA in situ) PMID:19447890
- pik3r2: (Larval:Protruding-mouth, RT-PCR) PMID:32321550; (Hatching:Long-pec, RT-PCR) PMID:31711643; 2 more
- glb1 (galactosidase, beta 1): (Gastrula:50%-epiboly, RT-PCR) PMID:20729204; (Pharyngula:High-pec, RNA in situ); 69 more
- rab8a: (Pharyngula:Prim-5, RT-PCR) PMID:18364699; (Hatching:Long-pec, RT-PCR) PMID:18364699
- bif1.2: (Larval:Day 4, RT-PCR) PMID:36232766
- uqcrc1: (Blastula:512-cell, RNA in situ); (Larval:Day 6, RT-PCR) PMID:30833296; 33 more
- prom1a: (Cleavage:4-cell, RT-PCR) PMID:20503380; (Hatching:Pec-fin, RT-PCR) PMID:20503380; 21 more
- cabp1b: (Segmentation:10-13 somites, RNA in situ); (Gastrula:90%-epiboly, RNA in situ); 8 more
- wu:fc26d05: (Larval:Protruding-mouth, RT-PCR) PMID:16631158; (Adult, RT-PCR) PMID:16631158
- panx3: (Larval:Day 6, RT-PCR) PMID:34769181; (Larval:Day 6, RT-PCR) PMID:32533080
- nol6: (Hatching:Long-pec, RT-PCR) PMID:26961822
- lbx1a: (Larval:Day 5, RT-PCR) PMID:41440000
- map2k2b: (Larval:Day 5, RT-PCR) PMID:37065761
- myhz1.1: (Pharyngula:Prim-15, RNA in situ); (Larval:Protruding-mouth, mass spec) PMID:18212345; 2 more
- ogdha (oxoglutarate dehydrogenase a): (Hatching:Long-pec, RNA in situ); (Pharyngula:Prim-15, RNA in situ); 2 more
- robo1: (Hatching:Long-pec, RT-PCR) PMID:31711643
- crcp: (Larval:Day 4, western) PMID:27151951
- pin1 (peptidylprolyl cis/trans isomerase, NIMA-interacting 1): (Blastula:High, western) PMID:28426725; (Gastrula:Bud, immunohistochemistry) PMID:28426725; 25 more
- crybb1: (Larval:Day 4, mass spec) PMID:18212345; (Larval:Protruding-mouth, mass spec) PMID:18212345; 2 more
- tbx1 (T-box transcription factor 1): (Gastrula:50%-epiboly, RT-PCR) PMID:16323078; (Blastula:Sphere, RT-PCR) PMID:16323078; 25 more
- lrp5: (Hatching:Long-pec, RT-PCR) PMID:28677207; (Pharyngula:Prim-5, RT-PCR) PMID:28677207; 6 more
- pptc7a: (Pharyngula:Prim-15, RNA in situ); (Gastrula:Bud, RNA in situ); 32 more
- card14: (Larval:Protruding-mouth, RT-PCR) PMID:19699229; (Larval:Day 5, RT-PCR) PMID:19699229; 8 more
- spred2b: (Segmentation:5-9 somites, RT-PCR) PMID:34626534; (Segmentation:20-25 somites, RT-PCR) PMID:34626534; 19 more
- anxa1a: (Segmentation:20-25 somites, RT-PCR) PMID:19442542; (Blastula:Dome, RT-PCR) PMID:17703193
- lgals3b: (Gastrula:50%-epiboly, RT-PCR) PMID:14693912; (Segmentation:26+ somites, RT-PCR) PMID:14693912; 35 more
- camk1da: (Zygote:1-cell, RT-PCR) PMID:24099663; (Pharyngula:Prim-5, RT-PCR) PMID:26963759; 2 more
- bik (BCL2 interacting killer): (Hatching:Long-pec, RT-PCR) PMID:16888646; (Segmentation:1-4 somites, RT-PCR) PMID:16888646; 15 more
- tlr20.2: (Larval:Day 6, RT-PCR) PMID:16552074; (Blastula:High, RT-PCR) PMID:16552074; 41 more
- fgf1b: (Gastrula:90%-epiboly, RT-PCR) PMID:30930855; (Zygote:1-cell, RT-PCR) PMID:30930855; 2 more
- kras: (Gastrula:Bud, RNA in situ) PMID:18682746; (Blastula:1k-cell, RNA in situ) PMID:18682746; 2 more
- aggf1: (Zygote:1-cell, RT-PCR) PMID:23197652; (Blastula:Sphere, RT-PCR) PMID:23197652; 11 more
- asah2: (Larval:Days 7-13, RT-PCR) PMID:30718751
- marcksl1b: (Gastrula:75%-epiboly, RNA in situ) PMID:31545789; (Gastrula:Shield, RNA in situ) PMID:31545789
- apoda.2 (apolipoprotein Da, duplicate 2): (Larval:Protruding-mouth, RT-PCR) PMID:33725575
- cobll1a: (Gastrula:Shield, RT-PCR) PMID:38699158; (Pharyngula:Prim-5, RT-PCR) PMID:38699158; 14 more
- ugt1a5: (Adult, RT-PCR) PMID:24728488
- iars1: (Cleavage:8-cell, RNA in situ) PMID:27426735; (Blastula:256-cell, RNA in situ) PMID:27426735; 18 more
- zdhhc3a: (Segmentation:1-4 somites, RNA in situ); (Gastrula:Germ-ring, RNA in situ); 36 more
- adipor1b: (Hatching:Pec-fin, RT-PCR) PMID:18489000; (Pharyngula:High-pec, RT-PCR) PMID:18489000; 11 more
- cyb561a3a: (Gastrula:Shield, RNA in situ); (Pharyngula:Prim-15, RNA in situ); 32 more
- dtnbp1a: (Adult, RT-PCR) PMID:23639161
- slc35c1: (Blastula:Sphere, RT-PCR) PMID:25238963; (Pharyngula:Prim-25, RNA in situ); 47 more
- opn1lw2: (Hatching:Long-pec, RT-PCR) PMID:23454196; (Larval:Day 5, RT-PCR) PMID:37141637; 6 more
- cyp7a1: (Gastrula:Bud, RNA in situ); (Gastrula:50%-epiboly, RNA in situ); 12 more
- fan1: (Cleavage:8-cell, RNA in situ); (Pharyngula:Prim-15, RNA in situ); 32 more
- csf3r (colony stimulating factor 3 receptor): (Larval:Protruding-mouth, RT-PCR) PMID:24128862; (Larval:Protruding-mouth, RT-PCR) PMID:17640376; 10 more
- tyrp1b: (Adult, RT-PCR) PMID:23639161; (Hatching:Long-pec, RT-PCR) PMID:31709752; 17 more
- sirt3: (Larval:Day 4, RT-PCR) PMID:38184705; (Larval:Days 14-20, RT-PCR) PMID:38184705; 1 more
- pgrmc1: (Cleavage:32-cell, RNA in situ); (Blastula:512-cell, RNA in situ); 33 more
- serpine1: (Larval:Day 6, RT-PCR) PMID:38492922; (Pharyngula:Prim-15, RT-PCR) PMID:39234801; 5 more
- tcf7: (Pharyngula:Prim-5, western) PMID:18062957; (Zygote:1-cell, RT-PCR) PMID:31307377; 3 more
- shisa10.2: (Adult, RT-PCR) PMID:31348603; (Juvenile:Days 30-44, RT-PCR) PMID:31348603; 1 more
- htr6: (Larval:Day 5, RT-PCR) PMID:26822114; (Larval:Day 5, RT-PCR) PMID:32209227
- cxcl18a.1: (Gastrula:Bud, RT-PCR) PMID:18778789; (Segmentation:1-4 somites, RT-PCR) PMID:18778789; 33 more
- acvr2ab: (Hatching:Long-pec, RT-PCR) PMID:36149406; (Segmentation:26+ somites, RT-PCR) PMID:36149406; 36 more
- nr3c1: (Cleavage:16-cell, RNA in situ); (Cleavage:64-cell, RT-PCR) PMID:18077507; 137 more
- abcd1: (Larval:Protruding-mouth, RT-PCR) PMID:28911205
- epas1a: (Gastrula:50%-epiboly, RT-PCR) PMID:23461336; (Larval:Days 21-29, RT-PCR) PMID:23461336; 56 more
- bmal1a: (Hatching:Pec-fin, RT-PCR) PMID:16428465; (Blastula:128-cell, RT-PCR) PMID:16428465; 44 more
- sult3st2: (Larval:Days 7-13, RT-PCR) PMID:18644423; (Larval:Protruding-mouth, RT-PCR) PMID:18644423; 3 more
- slc2a6 (solute carrier family 2 member 6): (Gastrula:Germ-ring, RT-PCR) PMID:19458281; (Gastrula:Bud, RT-PCR) PMID:19458281; 27 more
- tent2: (Segmentation:14-19 somites, RNA in situ); (Zygote:1-cell, RNA in situ); 32 more
- col6a4b: (Hatching:Long-pec, RT-PCR) PMID:26362255; (Larval:Day 6, RT-PCR) PMID:26362255; 14 more
- crygm2d13: (Juvenile:Days 30-44, RNA-seq) PMID:40649845
- ahctf1: (Pharyngula:Prim-15, RT-PCR) PMID:18974873; (Hatching:Pec-fin, RT-PCR) PMID:18974873; 9 more
- asrgl1 (asparaginase and isoaspartyl peptidase 1): (Segmentation:5-9 somites, RNA in situ); (Blastula:512-cell, RNA in situ); 32 more
- zgc:123297 (zgc:123297): (Blastula:Dome, RNA in situ); (Gastrula:Bud, RNA in situ); 32 more
- tm9sf5: (Segmentation:10-13 somites, RT-PCR) PMID:20820770; (Cleavage:16-cell, RT-PCR) PMID:20820770; 32 more
- wdpcp: (Gastrula:75%-epiboly, RT-PCR) PMID:29952749
- ccr11.1: (Segmentation:26+ somites, RT-PCR) PMID:19022503; (Gastrula:75%-epiboly, RT-PCR) PMID:19022503; 41 more
- lin54: (Cleavage:32-cell, RT-PCR) PMID:19278998; (Pharyngula:Prim-25, RT-PCR) PMID:19278998; 25 more
- cdc42se1: (Pharyngula:Prim-15, RNA in situ); (Gastrula:90%-epiboly, RNA in situ); 32 more
- arih1l (ariadne homolog, ubiquitin-conjugating enzyme E2 binding protein, 1 like): (Blastula:Dome, RNA in situ); (Cleavage:64-cell, RNA in situ); 32 more
- mhc1zca: (Adult, RT-PCR) PMID:24287892
- oprd1a: (Segmentation:20-25 somites, RT-PCR) PMID:18082336; (Cleavage:4-cell, RT-PCR) PMID:18082336; 43 more
- hdhd2: (Gastrula:Shield, RNA in situ); (Gastrula:75%-epiboly, RNA in situ); 32 more
- mertka (c-mer proto-oncogene tyrosine kinase a): (Larval:Day 4, RT-PCR) PMID:27418134
- cry3a (cryptochrome circadian regulator 3a): (Larval:Day 5, RT-PCR) PMID:25544291; (Gastrula:Germ-ring, RT-PCR) PMID:27614751; 38 more
- htr3b: (Larval:Day 5, RT-PCR) PMID:26822114
- caspb: (Hatching:Long-pec, RT-PCR) PMID:30150286; (Hatching:Long-pec, RT-PCR) PMID:30076291; 21 more
- ndufb8: (Segmentation:1-4 somites, RNA in situ); (Hatching:Long-pec, RNA in situ); 40 more
- zgc:113424 (zgc:113424): (Blastula:512-cell, RNA in situ); (Gastrula:Shield, RNA in situ); 32 more
- sfrp1b: (Blastula:Sphere, RT-PCR) PMID:21911385; (Pharyngula:Prim-5, RT-PCR) PMID:31662245; 3 more
- krt93: (Hatching:Long-pec, RT-PCR) PMID:41327404
- clstn2a: (Segmentation:1-4 somites, RT-PCR) PMID:25463516; (Pharyngula:Prim-25, RT-PCR) PMID:25463516; 21 more
- cldna: (Hatching:Long-pec, RT-PCR) PMID:31683705
- aldh8a1: (Segmentation:10-13 somites, RT-PCR) PMID:18262854; (Pharyngula:Prim-15, RT-PCR) PMID:18262854; 65 more
- ext1a: (Larval:Day 5, RT-PCR) PMID:39690272; (Blastula:Sphere, RNA in situ) PMID:15614771
- rraga: (Larval:Day 5, western) PMID:26774477
- celf1: (Segmentation:1-4 somites, immunohistochemistry) PMID:16168720; (Blastula:Oblong, immunohistochemistry) PMID:16168720; 29 more
- adka: (Cleavage:4-cell, RNA in situ); (Cleavage:8-cell, RNA in situ); 4 more
- chpf2: (Cleavage:4-cell, RNA in situ) PMID:23703795; (Cleavage:2-cell, RNA in situ) PMID:23703795
- zp3: (Larval:Days 21-29, RT-PCR) PMID:16481590
- sgcd: (Hatching:Long-pec, RNA in situ) PMID:16650823; (Larval:Day 5, immunohistochemistry) PMID:15707578
- marcksl1a: (Blastula:Sphere, RT-PCR) PMID:17490614; (Blastula:128-cell, RT-PCR) PMID:17490614; 2 more
- trip11 (thyroid hormone receptor interactor 11): (Segmentation:5-9 somites, RNA in situ) PMID:36459505; (Larval:Day 5, RT-PCR) PMID:28546340
- nasp: (Segmentation:10-13 somites, RNA in situ); (Segmentation:14-19 somites, RNA in situ); 8 more
- ntn1b: (Hatching:Pec-fin, RT-PCR) PMID:15973704; (Pharyngula:Prim-5, RT-PCR) PMID:39166841; 5 more
- cyb5a: (Pharyngula:Prim-15, RT-PCR) PMID:21555593
- slc39a10: (Zygote:1-cell, RT-PCR) PMID:21596156; (Hatching:Long-pec, RT-PCR) PMID:21596156; 36 more
- shank3a: (Adult, RT-PCR) PMID:27562614; (Gastrula:50%-epiboly, RT-PCR) PMID:25882707; 45 more
- akap1b (A-kinase anchoring protein 1b): (Segmentation:5-9 somites, RNA in situ) PMID:31094706; (Segmentation:1-4 somites, RNA in situ) PMID:31094706
- ikzf5: (Blastula:1k-cell, RNA in situ); (Blastula:30%-epiboly, RNA in situ); 35 more
- vps13c: (Larval:Day 5, RT-PCR) PMID:26963759; (Larval:Protruding-mouth, RT-PCR) PMID:26963759; 1 more
- ammecr1: (Pharyngula:High-pec, RNA in situ); (Hatching:Long-pec, RNA in situ); 32 more
- six1b: (Segmentation:10-13 somites, RT-PCR) PMID:18789916; (Segmentation:5-9 somites, RT-PCR) PMID:18789916; 2 more
- kif5bb: (Pharyngula:Prim-5, RT-PCR) PMID:23684767; (Gastrula:75%-epiboly, RT-PCR) PMID:23684767; 43 more
- qkib: (Pharyngula:Prim-25, RT-PCR) PMID:26727370; (Larval:Day 6, RT-PCR) PMID:26727370; 19 more
- irf1b: (Larval:Day 4, RT-PCR) PMID:25672750; (Larval:Day 5, RT-PCR) PMID:21319190
- utp3: (Blastula:Oblong, RNA in situ); (Cleavage:4-cell, RNA in situ); 34 more
- fgfbp1a (fibroblast growth factor binding protein 1a): (Cleavage:2-cell, RNA in situ) PMID:20396962; (Gastrula:Bud, RNA in situ) PMID:20396962; 2 more
- mterf3 (mitochondrial transcription termination factor 3): (Segmentation:5-9 somites, RNA in situ); (Hatching:Pec-fin, RNA in situ); 32 more
- gabpb2a: (Pharyngula:Prim-15, RNA in situ); (Cleavage:32-cell, RNA in situ); 32 more
- mef2ca (myocyte enhancer factor 2ca): (Larval:Day 5, RT-PCR) PMID:35665761; (Larval:Day 5, RT-PCR) PMID:26705761; 9 more
- fut7: (Hatching:Long-pec, RT-PCR) PMID:21425872; (Pharyngula:Prim-5, RT-PCR) PMID:21425872; 2 more
- sost: (Pharyngula:High-pec, RT-PCR) PMID:22575304; (Pharyngula:Prim-15, RT-PCR) PMID:22575304; 14 more
- esrp2: (Cleavage:8-cell, RNA in situ) PMID:33234718
- arhgef40 (Rho guanine nucleotide exchange factor 40): (Larval:Protruding-mouth, RT-PCR) PMID:39081296
- adpgk: (Blastula:30%-epiboly, RT-PCR) PMID:31582762; (Blastula:Sphere, RNA in situ) PMID:31582762; 12 more
- htr7b (5-hydroxytryptamine (serotonin) receptor 7b): (Larval:Day 5, RT-PCR) PMID:26822114
- map1lc3b: (Larval:Day 5, RT-PCR) PMID:25051050; (Larval:Day 5, RT-PCR) PMID:37107331; 56 more
- trim24: (Blastula:1k-cell, RNA in situ); (Gastrula:90%-epiboly, RNA in situ); 33 more
- slitrk5a: (Larval:Day 6, RT-PCR) PMID:24123428; (Hatching:Long-pec, RT-PCR) PMID:24123428; 10 more
- tmem38a: (Gastrula:75%-epiboly, RT-PCR) PMID:36755921; (Segmentation:5-9 somites, RT-PCR) PMID:36755921; 7 more
- tmem147: (Cleavage:64-cell, RNA in situ) PMID:20538592; (Segmentation:5-9 somites, RNA in situ) PMID:20538592; 2 more
- krt18a.1: (Zygote:1-cell, RNA in situ) PMID:16446122; (Blastula:Sphere, RNA in situ) PMID:28945736; 3 more
- c1ql4l: (Gastrula:75%-epiboly, RT-PCR) PMID:18514183; (Gastrula:Bud, RT-PCR) PMID:18514183; 20 more
- kcna1b: (Hatching:Long-pec, RT-PCR) PMID:23384568
- dlx1a: (Larval:Day 5, RT-PCR) PMID:30539698; (Hatching:Long-pec, RT-PCR) PMID:30539698; 1 more
- ankrd49: (Adult, RT-PCR) PMID:21575170
- srebf1: (Adult, RT-PCR) PMID:22623957; (Adult, RT-PCR) PMID:33377648; 19 more
- slc25a38a (solute carrier family 25 member 38a): (Segmentation:26+ somites, RNA in situ) PMID:31539803
- mlf2: (Gastrula:Shield, RNA in situ); (Cleavage:64-cell, RNA in situ); 32 more
- fbxw4: (Cleavage:8-cell, RNA in situ); (Gastrula:50%-epiboly, RNA in situ); 36 more
- mir2188 (microRNA 2188): (Larval:Protruding-mouth, RT-PCR) PMID:19397817; (Larval:Day 4, RT-PCR) PMID:19397817
- rab3c: (Segmentation:5-9 somites, RT-PCR) PMID:20463035
- gla: (Segmentation:14-19 somites, RNA in situ); (Gastrula:Germ-ring, RNA in situ); 32 more
- zbtb22b: (Gastrula:Germ-ring, RNA in situ); (Blastula:Sphere, RNA in situ); 32 more
- e2f5: (Hatching:Long-pec, RT-PCR) PMID:19578977; (Blastula:Sphere, RT-PCR) PMID:19578977; 13 more
- etnk2: (Blastula:Oblong, RNA in situ); (Gastrula:Bud, RNA in situ); 33 more
- ift88: (Hatching:Long-pec, RNA in situ) PMID:15790966; (Cleavage:8-cell, RNA in situ) PMID:16216239; 18 more
- si:ch211-260e23.8: (Larval:Day 6, RNA-seq) PMID:33425903; (Gastrula:Germ-ring, RNA-seq) PMID:33425903; 35 more
- mettl13: (Blastula:256-cell, RT-PCR) PMID:29408807; (Cleavage:64-cell, RT-PCR) PMID:29408807; 35 more
- pcmt1: (Gastrula:75%-epiboly, RT-PCR) PMID:33552132; (Pharyngula:High-pec, RT-PCR) PMID:33552132; 18 more
- ccl38a.5: (Larval:Protruding-mouth, RT-PCR) PMID:31072958
- brinp1: (Segmentation:14-19 somites, RNA in situ) PMID:25981450; (Blastula:256-cell, RT-PCR) PMID:25981450; 37 more
